Phenotype: resistance to chemicals: decreased (salicylhydroxamic acid)
Species: Candida albicans SC5314
Database: Candida Genome Database phenotype annotations
Parent terms: is a resistance to chemicals: decreased

Genes whose perturbation gives this phenotype (5):
- PPR11: null, homozygous diploid, classical genetics, inhibits the alternative respiratory pathways, especially the alternative oxidase PMID:39073444
- AEP3: null, homozygous diploid, classical genetics, inhibits the alternative respiratory pathways, especially the alternative oxidase PMID:39073444
- PPR4: null, homozygous diploid, classical genetics, inhibits the alternative respiratory pathways, especially the alternative oxidase PMID:39073444
- PPR7: null, homozygous diploid, classical genetics, inhibits the alternative respiratory pathways, especially the alternative oxidase PMID:39073444
- PPR13: null, homozygous diploid, classical genetics, inhibits the alternative respiratory pathways, especially the alternative oxidase PMID:39073444
